Organism: Homo sapiens
Source: Enrichr library GTEx Aging Signatures 2021
Set type: genes differentially expressed between older and younger samples
Resource: https://gtexportal.org/

Up-regulated or higher (250):
AARD, ABCG4, ACMSD, ADGRG4, ADH4, ADRB3, ALDH1L1-AS2, ALKAL2, AMER2, ANKRD20A2P, ANKRD62P1, ARHGAP23P1, ASCL3, ASS1P13, AZGP1, BIRC7, BMPR1B, BRINP3, BTNL8, C10orf71, C14orf39, C1QTNF8, C6orf15, CALCA, CAPN8,
CBS, CCL11, CCL18, CCL8, CCND3P1, CDH10, CDK5R2, CDSN, CEACAM22P, CELA3A, CELF3, CES1P1, CHGA, CHGB, CHI3L1, CHODL, CHRNA4, CLVS2, CNTFR-AS1, CPB1, CPLX2, CRB1, CXorf58, CYP24A1, CYP3A7,
CYP4F11, DDC, DDX43, DLK1, DNAI1, DNAJC5G, DPP6, ERICH3, F5, FAM163B, FAM169BP, FAM228A, FGA, FGF20, FGG, FGL1, FNDC7, FOXG1, FPR2, GALNT15, GGTLC4P, GOLGA8M, GPAT2, GPC5, GPR50,
GPRACR, GRAPL, GRK7, GSTM1, GXYLT1P6, HEMGN, HMGB3P27, HP, HPCAL4, HS3ST4, HTR3C, IFNK, IGF2-AS, IGFBPL1, IL6, IPO8P1, KCNH5, KIR3DL1, KLHL32, LBP, LEMD1, LHFPL1, LINC00487, LINC00534, LINC00870,
LINC00942, LINC01028, LINC01107, LINC01291, LINC01310, LINC01564, LINC01616, LINC01736, LINC01829, LINC01864, LINC03040, LINGO4, LOC100128601, LOC100130714, LOC100422382, LOC100533848, LOC101927136, LOC101927533, LOC102723701, LOC105370531, LOC105371083, LOC105371855, LOC105372440, LOC339260, LOC441711,
LOC642484, LOC643630, LRFN2, LRRIQ4, LRTM3, LY86-AS1, MARCO, MIR4500HG, MMP1, MMP10, MMP3, MRGPRE, MROH2B, MRPL40P1, MTND4P26, MYADML2, MYCBP2-AS2, MYH2, MYH6, MYOCOS, NOL4, NPPA, NSG2, OR2A14, OR2A20P,
OR2L13, OR52N4, OR7A5, OR7M1P, OTOA, P2RX3, PAK5, PAQR9-AS1, PCDHA5, PGPEP1L, PHACTR3, PHOX2A, PLA2G2A, PLA2G2F, PLCE1-AS1, PLXNA4, PON1, POPDC3, POU3F3, PROM1, PRR18, PRSS1, PTGFR, PTGIS, PTPRN,
PTPRQ, RAB3B, RALYL, RANBP3-DT, RARRES1, RBM11, REG1A, REG1B, RET, RETN, RIMBP3B, RN7SL399P, RNU6-1053P, RNU6-195P, ROCK1P1, RPL23AP24, RPL35AP29, RPL36AP54, RPL7P7, RPS3AP14, SBF1P2, SCG2, SCN1A, SCUBE1, SEPTIN3,
SH2D5, SH2D6, SIX1, SLAMF9, SLC14A2, SLC36A2, SLC4A1, SLC6A15, SLC7A14, SLC9A7P1, SMN2, SNCB, SNX5P1, SOCS3-DT, SOX9-AS1, SPOCK3, SSTR3, SUPT20HL1, SV2B, SYT10, TBC1D3D, TCEAL6, TDH-AS1, TDRD12, TEX15,
TFF2, THNSL2, TKTL1, TKTL2, TLX2, TMEM179, TMT1B, TNR, TRAPPC3L, TRDN, TREML3P, TRIM15, TRIM54, TRIM67, TRPM5, TTLL2, TUBB8P1, UBL4B, UCN3, UPK1A-AS1, UPK3A, VTCN1, ZBTB16, ZNF385B, ZNF603P

Down-regulated or lower (250):
ABCC13, ACOXL, ADAM12, ADAMTS20, ALOX12, AMTN, ARGLU1-DT, ASCL1, ASCL4, ATP5MGL, B3GALT5, B3GNT3, B3GNT6, BFSP2, BMS1P9, BNIP3P16, BTBD17, CAP2P1, CAPN14, CBLN1, CCT5P1, CD1A, CD1E, CD207, CD5L,
CD79A, CERS6-AS1, CFAP73, CHAC1, CHRDL2, CIBAR2, CLEC18B, CLEC18C, CLEC4OP, COL9A1, COXFA4L3, CRCT1, CRISP2, CRISP3, CSF2, CST2, CXCR3, CYP26A1, CYP2B7P, CYP2C18, CYP2C19, CYP2F1, CYP4F22, DAZL, DHRS9,
DKK1, DRD2, DUOXA2, DYDC2, FABP12, FAM30A, FCER1A, FCN2, FCRL1, FCRL2, FCRL5, FFAR4, FLJ42393, FOSB, FOSL1, FOXE1, FOXN4, GALNTL6, GBP6, GP6, GPR25, GRID1-AS1, GSTA1, GYS2, H2AC8,
H2BC4, H2BC7, H3C4, HBD, HCG22, HEPACAM, HIPK1-AS1, HNRNPMP1, IFNG, IGFL1, IGSF5, IL12A-AS1, IL17A, IL36A, IL36RN, JCHAIN, JSRP1, KHDC1L, KIR2DS4, KIR3DL2, KRT16P3, KRT18P17, KRT18P28, KRT2, KRT24,
KRT3, KRT33B, KRT34, KRT36, KRT37, KRT38, KRT72, KRT73-AS1, KRT76, KRT78, KRT79, KRTAP3-2, KRTDAP, LCE3D, LCE3E, LGALS7, LHFPL3, LINC00102, LINC00706, LINC00707, LINC01016, LINC01142, LINC01269, LINC01559, LINC01561,
LINC01968, LINC02068, LINC02130, LINC02257, LINC02303, LINC02471, LINC02487, LINC02532, LINC02538, LINC02801, LIX1, LOC100128325, LOC101927354, LOC101927787, LOC101928389, LOC101928844, LOC442028, LOC731157, LRRC31, LRRC52, LRRC52-AS1, LRRC77P, LRRN3, LYPD2, MAB21L4,
MACC1-AS1, MAL, MAS1L, MC5R, MGC15885, MIR202HG, MRGPRX2, MROH2A, MUC22, MUCL3, MXRA5Y, MYO16, MZB1, NAT2, NAV2-AS4, NKX6-2, NPIPB2, NPPC, NPY4R2, OR1J1, OR5P3, OR7D2, OTOP2, OTOP3, PADI1,
PADI3, PCDH8, PENK-AS1, PHF21B, PHGR1, PLA2G2D, PLA2G4D, PLA2G4E-AS1, PLK5, PNLIPRP3, PPIAP84, PRL, PRLHR, PRND, PSCA, PSMD8P1, RBMX2P1, REDIC1, RNU1-123P, RP1, RPL10P12, RPL23AP83, RPL27P11, RPL37P6, RPL6P4,
RPL7AP52, RPL9P28, RPS6KA2-IT1, RPSAP61, RPTN, SALL3, SCARNA21, SCHLAP1, SDR9C7, SERPINA11, SERPINA6, SFTA2, SH2D1B, SLC15A1, SLC22A6, SLC34A1, SLURP1, SPINK7, SPINK8, SPRR2A, SPRR2D, SPRR2E, SPRR2F, SULT1C2, SULT1C5P,
TEKT4, TGM3, THORLNC, TIFAB, TMEM72, TMEM95, TMPRSS11BNL, TMPRSS2, TNFRSF13B, TNIP3, TP53AIP1, UCP1, UNC93A, UPK1B, VGLL1, VSTM2B, VWC2L, WFDC21P, WNT16, WNT3A, XCL2, XCR1, YAP1P1, ZCCHC12, ZNF80

Gene list: GTEx Vagina 20-29 vs 30-39
